Organism: Xenopus tropicalis
Source: Alliance of Genome Resources disease annotations
Evidence codes: IEA electronic annotation

Associated genes (2):
- jag1 (jagged 1): implicated via orthology, IEA based on JAG1 (Hsa), Jag1 (Mmu)
- notch2 (notch 2): implicated via orthology, IEA based on NOTCH2 (Hsa)

Disease: Alagille syndrome
A liver disease that is characterized by an accumulation of bile in the liver resulting from a reducted number of liver small bile ducts.
Identifier: DOID:9245
Synonyms: AHD; Alagille's syndrome; Alagille-Watson syndrome; ALGS; arteriohepatic dysplasia; Arteriohepatic Dysplasia (AHD)
Parent terms: is a congenital heart disease; is a intrahepatic cholestasis; is a syndrome; is a Multiple Abnormalities
